Organism: Caenorhabditis elegans
Source: WormEnrichr library GO Biological Process AutoRIF
Set type: genes linked to the term through PubMed papers that mention both

Genes (37):
- ain-2 (ALG-1)
- col-92 (Nematode cuticle collagen N-terminal domain-containing protein)
- F15E6.3 (Glycine-rich cell wall structural protein)
- lin-41 (Protein lin-41)
- rnst-2 (Ribonuclease T2 protein rnst-2)
- lin-14 (Protein lin-14)
- rrf-3 (RNA-directed RNA polymerase)
- glh-1 (ATP-dependent RNA helicase glh-1)
- sfa-1 (Branchpoint-bridging protein)
- eri-1 (3'-5' exonuclease eri-1)
- dcr-1 (Death-promoting deoxyribonuclease)
- sox-2 (HMG box domain-containing protein;Transcription factor sox-2)
- teg-1 (GYF domain-containing protein)
- pup-2 (PAP-associated domain-containing protein)
- rrf-1 (RNA-directed RNA polymerase)
- daf-12 (Nuclear hormone receptor HR3;Nuclear hormone receptor family member daf-12)
- rde-1 (Piwi domain-containing protein)
- lin-42 (PAS domain-containing protein;Period protein homolog lin-42)
- rbm-28 (RRM domain-containing protein)
- hbl-1 (C2H2-type domain-containing protein;Hunchback-like protein)
- rde-2 (CABIT domain-containing protein;SH2 domain-containing protein)
- ncbp-2 (Nuclear cap-binding protein subunit 2)
- kgb-1 (GLH-binding kinase 1)
- ced-3 (Cell death protein 3 subunit p17)
- drsh-1 (Ribonuclease 3)
- rde-4 (DRBM domain-containing protein)
- lin-35 (Retinoblastoma-like protein homolog lin-35)
- grh-1 (GRHL1/CP2 C-terminal domain-containing protein;Grainyhead-like protein 1 homolog;Grh/CP2 DB domain-containing protein)
- nasp-1 (Protein NASP homolog 1)
- pash-1 (DRBM domain-containing protein)
- alg-1 (Protein argonaute-1)
- disl-2 (DIS3-like exonuclease 2)
- sdn-1 (Syndecan;putative syndecan)
- ain-1 (ALG-1 INteracting protein)
- vig-1 (Hyaluronan/mRNA-binding protein domain-containing protein)
- ncbp-1 (Nuclear cap-binding protein subunit 1)
- lin-28 (Protein lin-28)

Gene set: pre-miRNA processing (GO:0031054)
